# SMG1 (SMG1 nonsense mediated mRNA decay associated PI3K related kinase)

Organism: Homo sapiens
Source: PTMsigDB
Category: kinase substrate sites curated by PhosphoSitePlus

Substrates and sites (2):
- TP53 (tumor protein p53): S15
- UPF1 (UPF1 RNA helicase and ATPase): T28; S1089; S1127; S1107; S1084
